# fibroblast apoptotic process (GO:0044346)

Organism: Homo sapiens
Source: miEAA, GO Annotations indirect mature

microRNAs (122):
- hsa-let-7a-5p
- hsa-let-7b-5p
- hsa-let-7c-5p
- hsa-let-7d-5p
- hsa-let-7e-5p
- hsa-let-7f-5p
- hsa-let-7g-5p
- hsa-let-7i-5p
- hsa-miR-106b-5p
- hsa-miR-1248
- hsa-miR-125a-3p
- hsa-miR-125a-5p
- hsa-miR-126-5p
- hsa-miR-129-2-3p
- hsa-miR-1294
- hsa-miR-1304-5p
- hsa-miR-130a-3p
- hsa-miR-135a-5p
- hsa-miR-135b-5p
- hsa-miR-145-5p
- hsa-miR-148a-3p
- hsa-miR-148a-5p
- hsa-miR-151a-5p
- hsa-miR-155-5p
- hsa-miR-16-2-3p
- hsa-miR-16-5p
- hsa-miR-17-5p
- hsa-miR-1827
- hsa-miR-184
- hsa-miR-185-5p
- hsa-miR-186-5p
- hsa-miR-195-3p
- hsa-miR-196a-5p
- hsa-miR-196b-5p
- hsa-miR-19a-3p
- hsa-miR-19b-1-5p
- hsa-miR-19b-2-5p
- hsa-miR-20a-5p
- hsa-miR-21-5p
- hsa-miR-212-3p
- hsa-miR-222-3p
- hsa-miR-23a-3p
- hsa-miR-24-3p
- hsa-miR-25-3p
- hsa-miR-25-5p
- hsa-miR-2682-5p
- hsa-miR-26a-5p
- hsa-miR-29a-3p
- hsa-miR-29b-3p
- hsa-miR-302a-5p
- hsa-miR-30a-3p
- hsa-miR-30c-5p
- hsa-miR-30d-3p
- hsa-miR-30d-5p
- hsa-miR-30e-3p
- hsa-miR-3133
- hsa-miR-3157-5p
- hsa-miR-3159
- hsa-miR-320a-3p
- hsa-miR-320b
- hsa-miR-323a-3p
- hsa-miR-324-3p
- hsa-miR-335-5p
- hsa-miR-33a-5p
- hsa-miR-33b-5p
- hsa-miR-34a-3p
- hsa-miR-34a-5p
- hsa-miR-34b-3p
- hsa-miR-34b-5p
- hsa-miR-34c-5p
- hsa-miR-371a-3p
- hsa-miR-373-3p
- hsa-miR-375-3p
- hsa-miR-377-5p
- hsa-miR-378a-3p
- hsa-miR-3919
- hsa-miR-423-5p
- hsa-miR-4289
- hsa-miR-429
- hsa-miR-4316
- hsa-miR-4426
- hsa-miR-4432
- hsa-miR-449a
- hsa-miR-449c-5p
- hsa-miR-4510
- hsa-miR-451a
- hsa-miR-455-3p
- hsa-miR-4647
- hsa-miR-4662b
- hsa-miR-4668-5p
- hsa-miR-4677-3p
- hsa-miR-4691-3p
- hsa-miR-4699-3p
- hsa-miR-4762-5p
- hsa-miR-4797-5p
- hsa-miR-487b-3p
- hsa-miR-494-3p
- hsa-miR-512-5p
- hsa-miR-513c-5p
- hsa-miR-514b-5p
- hsa-miR-516a-5p
- hsa-miR-5197-5p
- hsa-miR-548au-3p
- hsa-miR-561-3p
- hsa-miR-586
- hsa-miR-599
- hsa-miR-6086
- hsa-miR-622
- hsa-miR-6507-3p
- hsa-miR-655-5p
- hsa-miR-6765-5p
- hsa-miR-7-5p
- hsa-miR-744-5p
- hsa-miR-8074
- hsa-miR-889-5p
- hsa-miR-92a-1-5p
- hsa-miR-92a-2-5p
- hsa-miR-92a-3p
- hsa-miR-92b-3p
- hsa-miR-93-5p
- hsa-miR-940
- hsa-miR-98-5p
